Organism: Homo sapiens
Source: ChEA3 tissue library, muscle
Content: genes co-expressed with the factor in samples of this tissue

Co-expressed genes (300):
RP11-435I10.5, ABHD17AP4, YPEL5P3, GSTA7P, AC015922.5, SETP7, RP11-644F5.15, SLC2A7, SDR42E2, HBZP1, RP11-339F13.2, IFITM5, HNRNPCL4, CHCHD3P3, CH17-39B16.2, UGT1A9, MIA-RAB4B, TM4SF4, ZNF324B, RP11-613M5.1, RNF126P1, RP11-638L3.4, XXBAC-B33L19.15, RP11-400G3.5, TRBV30,
KRT28, RP11-727F15.14, ALDOB, CALR3, HMGB3P2, RP11-795H16.2, RP11-382N13.3, RP11-108O10.8, CTD-2006C1.10, RP11-290H9.2, SUMO1P4, RP11-540D14.8, RBM43P1, LIN37, AP001258.5, CGA, AC092066.6, RPS3AP33, AC255093.1, DDX11L16, GRK1, PKD2L1, RP5-994D16.12, SOX1, UGT1A10,
RFPL4AP6, CREB3L3, EEF1E1-BLOC1S5, MEP1B, CXCL17, CTD-2561J22.3, WDR38, HAUS6P3, U91328.2, PGC, RP11-578F21.2, RP11-305B6.1, HNRNPA1P12, HNRNPA3P11, CFAP210, RP11-54F2.1, FCGR2A, RP11-564P9.1, CSH1, ASPDH, C7orf33, FKBP6, RP11-453E17.4, HNRNPA1P15, RPL7P46,
SLFN14, TULP1, KRT17P1, ENPP7, TOP3BP1, FSCN1P1, ANKRD66, RP11-468E2.6, GNG3, CH17-270A2.2, HMGB3P22, AC091492.2, RP11-434D2.9, SETP5, RP11-446E24.4, CT55, WNT7A, AC004386.4, CLDND2, FASLG, POU2F3, RLN2, ELL2P1, CTD-2207L17.1, CRH,
SPAG6, TRAT1, CTD-2158P22.1, GBA3, CPA5, PRG2, NAPSA, C20orf202, DMP1, RAP2CP1, SPATA31F1, ANGPTL8, RP11-54D18.2, CTD-2006C1.13, RP11-167N4.4, MS4A5, GABRA5, PDE6G, KISS1, SLC6A19, NF1P10, C9orf43, DPEP1, KCNA6, DLX6,
BTNL3, ADAMTS7P1, APOF, AC004980.7, PROCA1, CROCC2, SP5, C10orf62, PSG3, MMP13, CALY, SUCLG2P2, VSIG8, SLC7A5P1, ING1, WBP1, CCDC87, CTD-2647E9.1, AC112497.1, TNFSF9, GPR21, HSD17B1P1, CTD-3105H18.16, H2BC7, CDHR2,
RPL37AP1, RP11-96O20.4, AC003002.6, IGFBP1, AC104389.1, RP1-317E23.6, FAM221B, CTSE, ZBED8, RP11-628J14.1, KCNMB2, GLTPD2, MRPL37P1, LRRC46, EMX2, H4C15, SUGP1, VILL, LRRC37A6P, ZNF628, HES7, AHSP, WRAP53, B9D2, CCAR1,
LNP1, RP11-170M17.2, SPACA6, ING4, HPGDS, RANBP1, ZNF263, NEK8, RP11-886H22.1, CCDC28A-AS1, RPS2P45, H2BC15, TUBA5P, S100P, DKC1, PRKCG, LGMNP1, MCEMP1, SPMIP6, KIRREL2, ABCB5, MAGED4, FGF4, KLLN, PUS1,
TSSK6, SEPTIN7P9, AC037459.4, LRRC37A9P, UST, TMUB2, ATP6V1C2, C12orf57, RPL23AP37, TMEM107, TMC5, CCNL1, ABCG2, RTL1, LRP2BP, REM2, HES1, H2BC6, ATRIP, SCUBE2, SLC39A4, HOXD4, URAHP, RIBC2, UBAP2,
H2BC8, C2orf42, H3C6, PSG1, RP11-723O4.6, PMS2P7, H2BC18, SERPINC1, CTD-2554C21.1, CTC1, DDX39B, H2AC17, PHOSPHO1, NOP58, GNL3, RP11-44M6.3, ZNF575, RPL21, CYB5D2, LYPD4, TRO, POP4, BIN3, IRF3, USP43,
CSKMT, NPM1P14, CYP3A4, HEMGN, RP11-701H24.9, RBMX, TMEM234, RUNDC3A, ACSL5, KCNK17, DBP, CALML4, ZBED2, ORM1, RP11-606M12.1, APOB, ARHGEF40, NPC1L1, LRRC4, RP11-79P5.10, TMEM253, AC069368.3, MINDY4, SI, H3C10,
CUL9, EIF4A2, AC006486.9, TTC31, NOP56, DNAAF8, PTPRR, SLC15A1, SULT1C4, GCM1, PHB1P19, SNHG33, MRPL55, CTD-2027I19.2, PFN4, CIDEB, IWS1, GSC, MICOS10-NBL1, ZNF132, H4C16, FAM81A, NAP1L5, TMEM187, TCEAL5

Transcription factor: ZGPAT (zinc finger CCCH-type and G-patch domain containing)
